ubiquinone biosynthetic process
Sus scrofa, Gene Ontology annotations

The chemical reactions and pathways resulting in the formation of ubiquinone, a lipid-soluble electron-transporting coenzyme.

Identifier: GO:0006744
Synonyms: coenzyme Q biosynthesis; coenzyme Q biosynthetic process; ubiquinone anabolism; ubiquinone biosynthesis; ubiquinone formation; ubiquinone synthesis
Parent terms: is a ubiquinone metabolic process; is a quinone biosynthetic process
Aspect: biological process
Evidence codes: IBA biological aspect of ancestor; IEA electronic annotation

Genes annotated directly (3):
- RTN4IP1 (reticulon 4 interacting protein 1): involved in, IBA
- COQ3 (coenzyme Q3, methyltransferase): involved in, IEA
- UBIAD1 (UbiA prenyltransferase domain containing 1): involved in, IEA

Genes annotated directly: involved in, IEA; IBA (4):
- COQ4 (coenzyme Q4)
- COQ6 (coenzyme Q6, monooxygenase)
- COQ7 (coenzyme Q7, hydroxylase)
- COQ9 (coenzyme Q9)

Genes annotated directly: involved in, IBA; IEA (5):
COQ2, COQ5, COQ8A, COQ8B, PDSS1
